decreased germ cell number
Mus musculus (genes given as human orthologs), Harmonizome dataset MPO Gene-Phenotype Associations

reduced numbers of any of the reproductive (generative) cells of a multicellular organism, whether they are undifferentiated or fully differentiated (Mammalian Phenotype Ontology, MP_0002209)

Link: http://www.informatics.jax.org/searches/Phat.cgi?id=MP:0002209
Set type: phenotype
Association: gene-phenotype associations from phenotyping studies of knockout mice
Measurement: association by various assays depending on phenotype

Genes (363):
SLX4, DND1, FKBP6, NOBOX, SPAG9, ATR, TPST2, CIT, PIWIL1, LRAT, APOB, INPP5B, MEI1, PCNA, SGO2, AR, JMJD1C, NPEPPS, SYCE1, FOXC1, CDK4, FHL5, QKI, PIWIL4, LHCGR,
NR0B1, ADIPOR2, TBC1D20, CTDNEP1, SYCP1, CLCN2, M1AP, GTF2A1, FANCA, BUB1, IMMP2L, SPATA22, GALNTL5, AGO4, CLDN11, FANCL, GOLGA3, SPINK2, AGPS, CCNA1, DYNLT2, ZFX, POLG, GAMT, GJA1,
ESR1, KISS1, DMRTC2, SLC12A2, HIP1, HORMAD2, PLK4, BRCA1, ZC3HC1, RAD51C, ADAD1, BMP8B, SBF1, PRND, VDR, NME5, AKAP9, SYCE3, CBX3, ASPM, CHD5, FANCD2, PRDM14, PRDM1, LIN28A,
VPS54, HMGA2, RSPH1, SLC26A4, PANK2, BRWD1, P2RX1, ADRA1B, TERB1, TDRKH, CCNB1IP1, IRS2, VHL, TDRD1, RXRB, RANBP9, TGFB2, CREM, HSPA4L, MAP7, NBN, BGLAP, LARP7, H1-7, DNMT3L,
ZGLP1, RBM5, PEG3, RLN1, TBPL1, PPM1D, CD59, PRSS21, SPEF2, KLHL10, AGTPBP1, TEX15, ITPA, SIAH1, KDM2B, AURKB, CSF1, MAN2A2, MAP3K4, SUN1, TSSK6, ARHGDIA, CIB1, TSN, EGR1,
BCL2L1, GAL3ST1, UBR2, STRA8, SYCP2, HSP90AA1, MAP2, LHX3, NR2C2, MCM9, ODF1, TIAL1, ADGRG2, PICK1, CHTF18, BMP4, EIF4G3, TRIP13, MEIG1, BCL2, CNOT7, FSHB, DHH, E2F6, CPEB1,
CSF1R, UBE3A, SOX2, RXFP1, OVOL1, AKT1, GGT1, UBB, MYBL1, SCMH1, DDX4, PRDX4, KISS1R, AHR, UTP14C, TSC22D3, MSH4, BRCA2, LHB, ZBTB16, RXFP2, PIN1, TET1, SMC1B, RNF168,
KATNAL1, LIPE, EHD1, RAD18, CCDC169-SOHLH2, NPC1, PLD6, ENO4, RNF17, CELF3, CKS2, DAZ2, CDKN2D, GALNT3, DNAJA1, TAF4B, STRBP, BRDT, SPMAP2, TDRD9, STAG3, FIGLA, KL, EGR4, CYP19A1,
CDK2, CNBD2, ARL4A, GBA2, AGFG1, AK7, OPRM1, AFF4, NR5A1, MAD2L2, HCN2, PRDM9, CREB3L4, DMRT1, NPHP4, PATZ1, CLPP, LOC101929327, NPHP1, PFDN5, PDS5B, GMCL1, BAX, KITLG, BTRC,
SEPTIN12, MEI4, TP73, BCL2L2, TARBP2, CSTF2T, NUP210L, DMC1, SOX3, FKBP4, CSNK2A2, HERC2, SPAG16, HMGA1, NHLH2, SCN8A, VRK1, WNT5A, PMS2, BOLL, KCNJ6, YBX2, RARA, SMAD1, REC8,
MLH3, INSL6, HOXA10, INSL3, ETV5, CIP2A, EPB41L2, CYP26B1, LMTK2, SPO11, CXCR4, JUND, PSAP, LEPR, GNRHR, BUB1B, ATM, EHD4, GNPAT, PHF13, ZFP42, PABPC1L, YBX3, MSH5, HORMAD1,
MCPH1, RAD21L1, NUPR1, SH2B1, MEIOB, TAF7L, STX2, NANOS3, UBE2B, RNF8, RABL2A, ATAT1, NKD1, RSPO1, ALKBH1, PEPD, PPP1CC, PUM1, BCL6, WT1, SLC4A2, MCM8, SLC19A2, ALKBH5, FOXP3,
RANBP1, MDC1, TDRD6, FSHR, CENPB, APAF1, REST, MORC1, TNF, ROR2, MOV10L1, WDR48, PSMC3IP, ADRM1, GTSF1, PAFAH1B1, HSF2, PROKR2, NXF2, EXO1, SAFB, FANCM, SIX5, SMARCAD1, LMNA,
CATSPERD, RIMBP3, ING2, SMAD5, MLH1, MNS1, HSPA4, TASP1, CADM1, PIWIL2, NANOS2, TTLL1, FANCC, KDM3A, BMP15, SYCP3, FYN, CAMK4, ADAMTS2, IP6K1, CDK5RAP2, TEX12, OCA2, KIT, MGAT2,
ACVR2A, CUL4A, FADS2, BSG, IKBKG, SIRT1, CCNE2, KATNB1, USP1, PAFAH1B2, WNT4, CCND2, HOXA11
